# nephrotic syndrome

Organism: Homo sapiens
Source: Harmonizome dataset GWASdb SNP-Disease Associations
Set type: disease
Association: gene-disease associations by manual GWAS curation
Measurement: genetic association by data aggregation from genome-wide association and other genetic association studies

Xref MGI. (Human Disease Ontology, DOID_1184)

Genes (24):
TNFRSF13B, NPRL3, LUC7L, TMPRSS6, MPP1, EHMT2, PRRC2A, GPANK1, WHR1, FADS1, GPC5, HFE, ELMO1, SLC36A1, PLEKHA7, GALNT2, SLC31A1, PNOC, TP53, CARD11, CCSER1, SENP3, HLA-DPB1, ANKRD6

Link: http://jjwanglab.org/gwasdb/gwasdb2/gwasdb2/go_trait/DOID:1184
